# Sjogren's syndrome

Organism: Rattus norvegicus
Source: Rat Genome Database disease ontology annotations
Evidence codes: IEP expression pattern; ISO sequence orthology; ISS sequence or structural similarity

An autoimmune disease that involves attack of immune cells which destroy the exocrine glands that produce tears and saliva.

Genes annotated directly (57):
- Pon1 (paraoxonase 1): ISO PMID:20497955
- Stat4 (signal transducer and activator of transcription 4): ISO from CTD PMID:24097066 | susceptibility, ISO PMID:18273036; ISO PMID:20535138
- Selp (selectin P): ISO PMID:19832990
- Gdnf (glial cell derived neurotrophic factor): ISO PMID:9853108
- Tnfaip3 (TNF alpha induced protein 3): ISO from CTD PMID:24097066
- Prdm1 (PR/SET domain 1): ISO from CTD PMID:24097067
- RT1-Bb (RT1 class II, locus Bb): ISO PMID:8468491 | susceptibility, ISO PMID:17489060; ISO PMID:21315052
- Irak1bp1 (interleukin-1 receptor-associated kinase 1 binding protein 1): ISO from CTD PMID:24097067
- Vim (vimentin): ISO PMID:6352937
- Hnrnph1 (heterogeneous nuclear ribonucleoprotein H1): ISO PMID:19264855
- Mmp3 (matrix metallopeptidase 3): ISO PMID:19332626
- Itsn2 (intersectin 2): ISO from CTD PMID:24097067
- Muc5ac (mucin 5AC, oligomeric mucus/gel-forming): ISO PMID:18184611
- Phip (PHIP subunit of CUL4-Ring ligase complex): ISO from CTD PMID:24097067
- Il17a (interleukin 17A): ISO PMID:21182786
- Icam1 (intercellular adhesion molecule 1): ISO PMID:11359451; ISO PMID:15037117 | treatment, ISO PMID:21589878
- Vip (vasoactive intestinal peptide): ISO PMID:22059987
- Il13 (interleukin 13): ISO PMID:12051401
- RT1-Ba (RT1 class II, locus Ba): susceptibility, ISO PMID:11555411; ISO PMID:21315052
- RT1-Db1 (RT1 class II, locus Db1): susceptibility, ISO PMID:11555411
- Ccr5 (C-C motif chemokine receptor 5): ISO PMID:12412204
- Ca2 (carbonic anhydrase 2): ISO PMID:12806141; ISO PMID:15831920
- Crp (C-reactive protein): ISO PMID:16013223; ISO PMID:2353152
- Reg1a (regenerating family member 1 alpha): ISO PMID:19016805
- Il6 (interleukin 6): ISO PMID:11426023 | severity, ISO PMID:11426023
- Il10 (interleukin 10): ISO PMID:12233881
- Mmp9 (matrix metallopeptidase 9): ISO PMID:15316122; ISO PMID:9923658
- Dgkq (diacylglycerol kinase, theta): ISO from CTD PMID:24097067
- Ca1 (carbonic anhydrase 1): ISO PMID:12806141
- Tnip1 (TNFAIP3 interacting protein 1): ISO from CTD PMID:24097067
- Il18 (interleukin 18): ISO PMID:23906036
- Il23r (interleukin 23 receptor): ISO PMID:22262980
- Il12a (interleukin 12A): ISO from CTD PMID:24097067
- Bdnf (brain-derived neurotrophic factor): severity, ISO PMID:18830907
- Nfkbia (NFKB inhibitor alpha): ISO PMID:20696914; ISS from MouseDO
- Muc16 (mucin 16, cell surface associated): ISO PMID:19122828
- Lta (lymphotoxin alpha): ISO PMID:20952683 | susceptibility, ISO PMID:22294627
- Tgfb1 (transforming growth factor, beta 1): ISO PMID:9358754; ISS from MouseDO | severity, ISO PMID:7554451
- Ctla4 (cytotoxic T-lymphocyte-associated protein 4): ISO PMID:12528117 | susceptibility, ISO PMID:16869018
- Hmox1 (heme oxygenase 1): treatment, IEP PMID:24941846
- Ifng (interferon gamma): ISO PMID:15584966; ISO PMID:28421993
- Nefl (neurofilament light chain): ISO PMID:32423153
- Cyp1a1 (cytochrome P450, family 1, subfamily a, polypeptide 1): ISO PMID:12590982
- Il1rn (interleukin 1 receptor antagonist): ISO PMID:11527941; ISO PMID:9646842
- Muc19 (mucin 19, oligomeric): ISO PMID:18184611; ISS from MouseDO
- Tnf (tumor necrosis factor): ISO PMID:22703762 | treatment, IEP PMID:24941846
- Bst2 (bone marrow stromal cell antigen 2): ISO PMID:30249485
- Cast (calpastatin): ISO PMID:15540513
- Fas (Fas cell surface death receptor): ISO PMID:11157873; ISO PMID:9870874; ISO PMID:9890678; 1 more
- Ncf1 (neutrophil cytosolic factor 1): ISO from CTD PMID:28135245
- Apoe (apolipoprotein E): onset, ISO PMID:15328426
- Fcgr2a (Fc gamma receptor 2A): ISO from CTD PMID:24097067
- C3 (complement C3): ISO PMID:17675493
- Ptpn22 (protein tyrosine phosphatase, non-receptor type 22): ISO PMID:16163373
- Gtf2i (general transcription factor II I): ISO from CTD PMID:24097066
- Pttg1 (PTTG1 regulator of sister chromatid separation, securin): ISO from CTD PMID:24097067
- Cd40lg (CD40 ligand): ISO PMID:12472667

Genes annotated directly: ISS from MouseDO (15):
Aire Ccr7 Cyp19a1 E2f1 Id3 Il2 Il2ra Il4 Map3k14 Rorc Satb1 St14 Thbs1 Tnfsf13b Traf3ip2

Shown not to apply (4):
- Ccr5 : no association, ISO PMID:23773920
- Lta : no association, ISO PMID:22294627
- Ptpn22 : no association, ISO PMID:15933742
- Stat4 : no association, ISO PMID:20360187

Identifier: DOID:12894
Synonyms: Sicca Syndrome; Sjogren Syndrome; Sjögren syndrome; xerodermosteosis
Parent terms: is a autoimmune disease of exocrine system; is a dry eye syndrome; is a rheumatoid arthritis; is a Xerostomia
